Disease: brachyolmia-amelogenesis imperfecta syndrome
Species: Xenopus laevis
Database: Alliance of Genome Resources disease annotations
Description: A syndrome characterized by skeletal dysplasia (broad ilia, elongated femoral necks with coxa valga, scoliosis), mild platyspondyly, short trunked short stature, and amelogenesis imperfecta that has material basis in autosomal recessive inheritance of homozygous or compound heterozygous mutation in the latent transforming growth factor beta binding protein 3 gene (LTBP3) on chromosome 11q13.
Identifier: DOID:0090143
Synonyms: DASS; dental anomalies and short stature; platyspondyly with amelogenesis imperfecta; selective tooth agenesis 6; skeletal dysplasia with amelogenesis imperfecta and platyspondyly; STHAG6
Parent terms: is a brachyolmia; is a autosomal recessive disease; is a amelogenesis imperfecta; is a syndrome
Evidence codes: IEA electronic annotation

Associated genes (2):
- ltbp3.L (latent transforming growth factor beta binding protein 3 L homeolog): implicated via orthology, IEA based on LTBP3 (Hsa)
- ltbp3.S (latent transforming growth factor beta binding protein 3 S homeolog): implicated via orthology, IEA based on LTBP3 (Hsa)
